CREB3L4 (cAMP responsive element binding protein 3 like 4)
Homo sapiens, ChEA3 tissue library, lung

Content: genes co-expressed with the factor in samples of this tissue

Co-expressed genes (300):
PPP1R1B SOX10 PRR27 NPY1R AQP5 CLDN10 GLP1R FOXC1 SPTSSB OXGR1 FAM3D EPHB3 ROPN1B FDCSP PRLR PRELID3BP4 KCNN4 OR7E156P VTCN1 ROPN1 CLPSL1 CALML5 HOXC12 RP11-276H19.4 BARX2
SOX8 GRHL1 TDRD5 OTX1 KRTAP21-1 ERBB3 SLC5A8 PPP1R1A CD24 SLC4A11 SFRP1 TTYH1 ELF5 EHF GLYR1 MELTF SPDEF DDR1 NDRG2 BNIP3P33 RGL2 UBN1 ALDH9A1 PADI2 CES5AP1
PAIP1 KRT33A HOXC13 DSP LMO4 PROM1 AP000344.4 DSC2 C6orf141 DTNB VSIG10L NET1 OR7E140P SLC12A2 CRACR2B ELAPOR1 CD164 GABRR1 KCNS1 TLX1 IL17RC ATP6V0A4 PHB1P4 CRISPLD1 TMEM123
FAIM2 KRT23 GSTA3 SLC14A1 OR7E149P ALDH3B2 EPCAM ODAM BASP1P1 CHRM3 ZPLD1 NPY5R PALMD OR2B8 ATL2 DZIP1 OR7E110P RP11-666A20.3 NMRAL1 NECTIN4 GMDS MIA PPM1L AP000350.8 VANGL2
COL9A3 SLC5A1 PIAS3 HOXC11 PERP GNAS SELENOV HEBP2 CILK1 ATP1A1 SYT7 RASGEF1C CEACAM1 SERTAD4 IL17RD CSN2 EIF2A MTMR12 TRAF4 OR7E115P S100A1 ARFGAP3 OR7E155P LHFPL1 HIP1R
PLEKHB1 PABPC1L2B ZNF679 GALNT13 IL17RE SOX13 ITGA6 CLSTN1 RP11-459D22.1 ATF6B EHMT2 CHRM1 QPCT BEND7 CMTR1 DNAJA3 VPS52 HMGB3P24 RTN4RL1 SMTNL2 PABPC1 GDPD5 COMMD2 PRSS8 OGFRL1
RXRB TOMM20 SMARCD2 PATZ1 AC254560.1 TMTC4 ROGDI ZIC1 KRTAP5-10 RP11-640I15.2 PCDHB10 CCDC160 PPY2P PTK7 RP11-574M7.2 RP11-674E16.1 KCNK5 MANSC1 GJB6 RPS6 ZIC4 S100B TMEM8B ST3GAL4 SIRAL2
RPS29P2 PRKD3 KB-1269D1.8 PACSIN1 FZD7 APH1A TRIL EPHA7 PDE9A ATAT1 DDAH2 ALDH5A1 MIA-RAB4B PDCD4 MBOAT1 AZGP1P1 ETV6 RP11-439I14.1 SERP1 KRTCAP3 TDRKH BAG6 CLDN8 PTH2R AMOT
ANKRD18EP RP11-295D4.7 ZG16B TMEM132A RPS7 CT83 OR13E1P RPS10 SLC26A2 GNG7 AC024937.6 MPZL1 OR7E136P MMUT TMPRSS5 ASPNAT OR5G3 CHD3 PLXNB3 KRT6B REPS1 ST8SIA2 DEPTOR DSCR8 MIMS2
ELOCP28 RAVER2 OAT RGS7BP EPHB4 PDIA2 MNMIP1 AKAP1 CCHCR1 ITGA9 HRCT1 SH3BP4 RP1-152L7.5 PCDHB2 ZKSCAN1 PPL WWP2 RPL37 RASAL1 GTF3C2 SLC39A7 MSH5-SAPCD1 ZBTB12 HID1 TMEM267
RPS18 CTD-3116E22.6 PRSS16 UTP20 C6orf89 LRATD2 SHMT1 RP11-258C19.4 AC072052.7 BRPF3 CARMIL1 BMI1 ALG1 RANBP9 EFNB3 HMGCS1 PLPP2 DNER PRR36 PTTG1IP TFAP2C DLX4 TAF11 OBP2B CAMSAP3
ARFIP2 RPL12P25 RP11-488L18.6 PSME4 BMP7 UCK2 SMAP1 EFHD1 SEPHS1 EFNA3 ARMCX2 AC019185.2 SHISA3 RAB3D ATP9A NELFE CH507-9B2.1 PYROXD2 ZBTB5 VSTM5 SLC4A3 SVOPL TNK1 CHDH GJC3
